Organism: Xenopus tropicalis
Source: Alliance of Genome Resources disease annotations
Evidence codes: IEA electronic annotation

Associated genes (3):
- rras (RAS related): implicated via orthology, IEA based on RAS1 (Sce)
- rras2 (RAS related 2): implicated via orthology, IEA based on RAS1 (Sce)
- hras (HRas proto-oncogene, GTPase): implicated via orthology, IEA based on HRAS (Hsa), Hras (Mmu)

Disease: Costello syndrome
A RASopathy characterized by craniofacial dysmorphology, cardiac defects, mild mental retardation, and high birth weight followed by a failure to thrive and developmental delays.
Identifier: DOID:0050469
Synonyms: CSTLO; faciocutaneoskeletal syndrome; faciocutaneoskeletal syndromes; FCS syndrome; FCS syndromes
Parent terms: is a autosomal dominant disease; is a RASopathy; is a Multiple Abnormalities; is a Craniofacial Abnormalities
